Organism: Rattus norvegicus
Source: Rat Genome Database disease ontology annotations
Evidence codes: ISO sequence orthology

Genes annotated directly (7):
- Trpv4 (transient receptor potential cation channel, subfamily V, member 4): ISO from ClinVar PMID:20037586
- Gars1 (glycyl-tRNA synthetase 1): ISO from ClinVar PMID:25635128
- Dctn1 (dynactin subunit 1): ISO from CTD; ISO from OMIM; ISO from ClinVar PMID:12062019; 1 more
- Setx (senataxin): ISO from ClinVar PMID:24533459
- Nefl (neurofilament light chain): ISO from ClinVar PMID:25741868
- Scn11a (sodium voltage-gated channel alpha subunit 11): ISO from ClinVar PMID:24776970
- Dync1h1 (dynein cytoplasmic 1 heavy chain 1): ISO from ClinVar PMID:25635128

Disease: autosomal dominant distal hereditary motor neuronopathy 14
An autosomal dominant distal hereditary motor neuronopathy that has material basis in heterozygous mutation in the DCTN1 gene on 2p13.1.
Identifier: DOID:0111202
Synonyms: DHMN7B; distal hereditary motor neuronopathy, Harding type VIIB; distal hereditary motor neuronopathy type 7B; distal hereditary motor neuronopathy, type VIIB; distal hereditary motor neuropathy, Harding type VIIB; distal hereditary motor neuropathy type VIIB
Parent terms: is a autosomal dominant distal hereditary motor neuronopathy
